Organism: Homo sapiens
Source: Enrichr library Rare Diseases AutoRIF Gene Lists
Set type: genes associated with a disease
Resource: https://amp.pharm.mssm.edu/geneshot/

Genes (57):
PTS CASP3 DERA UNC13D FOS ARC OSCAR DAO MSC C2 RIOX2 LSS CAST NOTO C6 POLE C5 STX11 BOLL MAK MOS TTPA BAX MVD ITCH
MKI67 IDE FRY BID MIP BAD BCR TRH CNP INA SRI MAL BCL2 GFAP TNF KY POMC STAT3 AQP4 MPO PIP MARS1 PRKN HP SACS
C7 C3 CD4 TRPV1 NSF NAPB STXBP2

Gene set: Arachnoiditis
